Structure: terminal bronchus epithelium
Species: Mus musculus
Database: Alliance of Genome Resources curated wild-type expression
Identifier: EMAPA:37764
Parent terms: part of terminal bronchus
Aspect: anatomical structure

Genes expressed here (1):
- Ostf1 (osteoclast stimulating factor 1): (TS28, knock-in reporter) PMID:28936620
